phosphocreatine biosynthetic process
Macaca mulatta, Gene Ontology annotations

The chemical reactions and pathways resulting in the formation of phosphocreatine, a phosphagen of creatine which is synthesized and broken down by creatine phosphokinase.

Identifier: GO:0046314
Synonyms: phosphocreatine anabolism; phosphocreatine biosynthesis; phosphocreatine formation; phosphocreatine synthesis
Parent terms: is a phosphocreatine metabolic process; is a phosphagen biosynthetic process
Aspect: biological process
Evidence codes: IBA biological aspect of ancestor; IEA electronic annotation

Genes annotated directly (4):
- CKB (creatine kinase B): involved in, IEA; IBA
- CKM (creatine kinase, M-type): involved in, IBA; IEA
- CKMT2 (creatine kinase, mitochondrial 2): involved in, IBA; IEA
- LOC114669858 (creatine kinase U-type, mitochondrial): involved in, IBA; IEA
